Organism: Homo sapiens
Source: DSigDB
Evidence: ChEMBL activity

Targets (5):
- KAT2A (lysine acetyltransferase 2A): Potency 25118.9 nM; Potency 31622.8 nM
- PPARA (peroxisome proliferator activated receptor alpha)
- PPARD (peroxisome proliferator activated receptor delta)
- PPARG (peroxisome proliferator activated receptor gamma)
- STAT3 (signal transducer and activator of transcription 3)

Compound: ciglitazone
